Organism: Homo sapiens
Source: Enrichr library BioPlex 2017
Set type: proteins that physically interact with the named protein or belong to its complex
Resource: http://bioplex.hms.harvard.edu/

Genes (28):
FMN2 EIF4G3 AMD1 RBM33 VWCE HSPB9 TES GTSE1 KIF5B NFRKB BTN2A1 SEC14L1 KICS2 DEPDC5 KLC1 SAMTOR ELP3 KLHL15 RNASEH2A SZT2 KLC2 ITFG2 KLC4 TMCO4 ELP2
DPH1 PROSER2 MAVS

Gene list: KPTN
